Organism: Homo sapiens
Source: Enrichr library PFOCR Pathways 2023
Set type: genes read from a pathway figure of a published paper
Resource: https://pfocr.wikipathways.org/

Genes (12):
TNF, TSC1, PLP2, TSC2, POMC, RHEB, PTEN, VHL, NPY, MC4R, AGRP, EIF4E

Gene set: PMC7984363 F2
Study: PMC7984363
